Organism: Bos taurus
Source: Gene Ontology annotations
Aspect: biological process
Evidence codes: IBA biological aspect of ancestor; IEA electronic annotation

Genes annotated directly (7):
- CACNA1D (calcium voltage-gated channel subunit alpha1 D): involved in, IEA
- SCN10A (sodium voltage-gated channel alpha subunit 10): involved in, IEA
- SCN1B (sodium voltage-gated channel beta subunit 1): involved in, IBA
- SCN2B (sodium voltage-gated channel beta subunit 2): involved in, IBA; IEA
- SCN3B (sodium voltage-gated channel beta subunit 3): involved in, IBA; IEA
- SCN4B (sodium voltage-gated channel beta subunit 4): involved in, IBA; IEA
- SCN5A (sodium voltage-gated channel alpha subunit 5): involved in, IEA

Further genes annotated to more specific terms (3):
- CACNA2D1 (calcium voltage-gated channel auxiliary subunit alpha2delta 1)
- TRPM4 (transient receptor potential cation channel subfamily M member 4)
- HCN4 (hyperpolarization activated cyclic nucleotide gated potassium channel 4)

GO term: membrane depolarization during cardiac muscle cell action potential
The process in which cardiac muscle cell membrane potential changes in the depolarizing direction from the negative resting potential towards the positive membrane potential that will be the peak of the action potential.
Identifier: GO:0086012
Parent terms: is a membrane depolarization during action potential; part of cardiac muscle cell action potential
Child terms with annotated genes: membrane depolarization during AV node cell action potential (2); membrane depolarization during SA node cell action potential (2); membrane depolarization during Purkinje myocyte cell action potential (2); membrane depolarization during bundle of His cell action potential (3); membrane depolarization during atrial cardiac muscle cell action potential (1)
